threonine synthase activity
Candida tropicalis MYA-3404, Gene Ontology annotations

Catalysis of the reaction: O-phospho-L-homoserine + H2O = L-threonine + phosphate.

Identifier: GO:0004795
Parent terms: is a carbon-oxygen lyase activity, acting on phosphates
Aspect: molecular function
Evidence codes: IEA electronic annotation

Genes annotated directly (1):
- THR4 (threonine synthase): enables, IEA
